# positive regulation of ATP metabolic process

Organism: Homo sapiens
Source: Harmonizome dataset GO Biological Process Annotations 2025
Set type: biological process
Association: gene-biological process associations from curated gene annotations
Measurement: association by literature curation

Any process that activates or increases the frequency, rate or extent of ATP metabolic process. (Gene Ontology, GO_1903580)

Genes (29):
IGF1, MTOR, SLC4A4, P2RX7, RPTOR, MLXIPL, PSEN1, INSR, IFNG, VCP, BEND3, PRXL2C, ZBTB20, PID1, MIA3, TMSB4X, PRKAA2, PRKAA1, UCHL1, ENO1, APP, PPARA, HIF1A, GAPDHS, IL4,
PINK1, INS, MLST8, TREM2

Link: http://amigo.geneontology.org/amigo/term/GO:1903580
